negative regulation of G protein-coupled receptor signaling pathway
Dictyostelium discoideum, Gene Ontology annotations

Any process that stops, prevents, or reduces the frequency, rate or extent of G protein-coupled receptor signaling pathway.

Identifier: GO:0045744
Synonyms: down regulation of G-protein coupled receptor protein signaling pathway; down-regulation of G-protein coupled receptor protein signaling pathway; downregulation of G-protein coupled receptor protein signaling pathway; negative regulation of G protein coupled receptor protein signaling pathway; negative regulation of G protein coupled receptor protein signalling pathway; negative regulation of G-protein coupled receptor protein signaling pathway
Parent terms: is a regulation of G protein-coupled receptor signaling pathway; is a negative regulation of signal transduction
Regulates: negatively regulates G protein-coupled receptor signaling pathway
Child terms with annotated genes: desensitization of G protein-coupled receptor signaling pathway (4); negative regulation of adenosine receptor signaling pathway (1); negative regulation of adenylate cyclase-activating G protein-coupled receptor signaling pathway (4)
Aspect: biological process
Evidence codes: IBA biological aspect of ancestor; IMP mutant phenotype

Genes annotated directly (1):
- gpaI (G-protein subunit alpha 9): acts upstream of or within, IMP PMID:12176329

Genes annotated directly: involved in, IBA (7):
- DDB_G0270858 (hypothetical protein)
- DDB_G0273033 (hypothetical protein)
- DDB_G0274041 (hypothetical protein)
- DDB_G0278897 (hypothetical protein)
- DDB_G0282583 (hypothetical protein)
- DDB_G0286173 (hypothetical protein)
- DDB_G0286817 (hypothetical protein)

Further genes annotated to more specific terms (8):
- ada (adenosine deaminase)
- adcB (C2 calcium-dependent membrane targeting domain-containing protein)
- adcC (C2 calcium-dependent membrane targeting domain-containing protein)
- carA-1 (G-protein-coupled receptor)
- carA-2 (G-protein-coupled receptor)
- DDB_G0286931 (hypothetical protein)
- pde7 (cAMP phosphodiesterase)
- pdsA (cAMP phosphodiesterase)
